Disease: developmental and epileptic encephalopathy 23
Species: Homo sapiens
Database: Alliance of Genome Resources disease annotations
Description: A developmental and epileptic encephalopathy characterized by onset in the first months of life of intractable seizures, severely impaired psychomotor development with poor or absent speech, cortical blindness, and dysmorphic facial features that has material basis in homozygous or compound heterozygous mutation in the DOCK7 gene on chromosome 1p31.
Identifier: DOID:0080415
Synonyms: DEE23; early infantile epileptic encephalopathy 23; early-onset epileptic encephalopathy-cortical blindness-intellectual disability-facial dysmorphism syndrome; EIEE23; epilepsy-cortical blindness-intellectual disability-facial dysmorphism syndrome
Parent terms: is a early infantile epileptic encephalopathy; is a autosomal recessive disease; is a developmental and epileptic encephalopathy
Evidence codes: IAGP association of genotype and phenotype

Associated genes (1):
- DOCK7 (dedicator of cytokinesis 7): implicated, IAGP
